GO term: amidase activity
Species: Saccharomyces cerevisiae S288C
Database: Gene Ontology annotations
Description: Catalysis of the reaction: a monocarboxylic acid amide + H2O = a monocarboxylate + NH4+.
Identifier: GO:0004040
Synonyms: acetamidase activity
Parent terms: is a hydrolase activity, acting on carbon-nitrogen (but not peptide) bonds, in linear amides
Child terms with annotated genes: asparaginase activity (5); nicotinamidase activity (1)
Aspect: molecular function
Evidence codes: IEA electronic annotation

Genes annotated directly (1):
- AMD2 (putative amidase): enables, IEA

Further genes annotated to more specific terms (6):
- ASP3-1 (asparaginase ASP3-1)
- ASP1 (asparaginase ASP1)
- ASP3-2 (asparaginase ASP3-2)
- PNC1 (nicotinamidase)
- ASP3-4 (asparaginase ASP3-4)
- ASP3-3 (asparaginase ASP3-3)
